Gene set: pole plasm mRNA localization (GO:0019094)
Species: Drosophila melanogaster
Database: FlyEnrichr library GO Biological Process GeneRIF Predicted zscore
Set type: genes predicted for the term from their co-expression with genes already linked to it

Genes (96):
- asp (abnormal spindle)
- Set8 (SET domain containing 8)
- Nost (Nostrin)
- JIL-1 (JIL-1 kinase)
- Cenp-C (Centromeric protein-C)
- dsh (dishevelled)
- jvl (javelin-like)
- Atg17 (Autophagy-related 17)
- nej (nejire)
- bab1 (bric a brac 1)
- srl (spargel)
- PDZ-GEF (PDZ domain-containing guanine nucleotide exchange factor)
- slpr (slipper)
- G9a (G9a)
- orb (oo18 RNA-binding protein)
- Gug (Grunge)
- Fancm (Fanconi anemia group M helicase)
- fs(1)N (female sterile (1) Nasrat)
- Lkb1 (Lkb1 kinase)
- pbl (pebble)
- Fs(2)Ket (Female sterile (2) Ketel)
- ADD1 (ADD domain-containing protein 1)
- lola (longitudinals lacking)
- Vps8 (Vacuolar protein sorting 8)
- smg (smaug)
- mahe (maheshvara)
- kis (kismet)
- E(bx) (Enhancer of bithorax)
- Topors (Topoisomerase I-interacting protein)
- grk (gurken)
- sws (swiss cheese)
- chif (chiffon)
- Acf (ATP-dependent chromatin assembly factor large subunit)
- lilli (lilliputian)
- rno (rhinoceros)
- Klp10A (Kinesin-like protein at 10A)
- Cdc7 (Cdc7 kinase)
- Smurf (SMAD specific E3 ubiquitin protein ligase)
- stx (stuxnet)
- CycE (Cyclin E)
- msl-1 (male-specific lethal 1)
- bel (belle)
- Cdk7 (Cyclin-dependent kinase 7)
- mask (multiple ankyrin repeats single KH domain)
- gwl (greatwall)
- Gem3 (Gemin 3)
- rin (rasputin)
- toc (toucan)
- mud (mushroom body defect)
- Pcl (Polycomblike)
- Blm (Bloom syndrome helicase)
- Cul3 (Cullin 3)
- zld (zelda)
- SRPK (SR Protein Kinase)
- Ubr3 (Ubr3 ubiquitin ligase)
- gish (gilgamesh)
- otu (ovarian tumor)
- Bub1 (Bub1 kinase)
- Girdin (girdin)
- Ranbp21 (Ranbp21)
- Nup358 (Nucleoporin 358kD)
- Taf4 (TBP-associated factor 4)
- Chd1 (Chromodomain-helicase-DNA-binding protein 1)
- mus101 (mutagen-sensitive 101)
- endos (endosulfine)
- Pdk1 (Phosphoinositide-dependent kinase 1)
- Nedd4 (Nedd4)
- Pen (Pendulin)
- skd (skuld)
- yem (yemanuclein)
- ATP7 (ATP7)
- PolD1 (DNA polymerase delta subunit 1)
- da (daughterless)
- rdx (roadkill)
- NSD (Nuclear receptor binding SET domain protein)
- Afti (Aftiphilin)
- Capr (Caprin)
- S (Star)
- CycA (Cyclin A)
- MCPH1 (Microcephalin)
- east (enhanced adult sensory threshold)
- ana1 (anastral spindle 1)
- Usp7 (Ubiquitin-specific protease 7)
- bru1 (bruno 1)
- mib2 (mind bomb 2)
- spd-2 (spindle defective 2)
- elg1 (enhanced level of genomic instability 1)
- Syp (Syncrip)
- cup (cup)
- CycT (Cyclin T)
- stau (staufen)
- Wnk (Wnk kinase)
- chb (chromosome bows)
- exu (exuperantia)
- twin (twin)
- Duba (Deubiquitinating enzyme A)
